Organism: Homo sapiens
Source: Probes & Drugs

Targets (4):
- CA1 (carbonic anhydrase 1): biochemical pActivity 5.9
- CA2 (carbonic anhydrase 2): biochemical pActivity 6.19
- CA5A (carbonic anhydrase 5A): biochemical pActivity 5.8
- CA9 (carbonic anhydrase 9): biochemical pActivity 5.03

Compound: PHENYLMETHANESULFONAMIDE
